Golgi to plasma membrane protein transport
Candidozyma auris, Gene Ontology annotations

The directed movement of proteins from the Golgi to the plasma membrane in transport vesicles that move from the trans-Golgi network to the plasma membrane. Golgi to plasma membrane transport precedes exocytosis.

Identifier: GO:0043001
Parent terms: is a Golgi to plasma membrane transport; is a protein transport; is a establishment of protein localization to plasma membrane; is a protein localization to plasma membrane
Aspect: biological process
Evidence codes: IEA electronic annotation

Genes annotated directly (2):
- B9J08_000666: acts upstream of or within, IEA
- B9J08_003310: acts upstream of or within, IEA
